# abnormal kidney apoptosis

Organism: Mus musculus (genes given as human orthologs)
Source: Harmonizome dataset MPO Gene-Phenotype Associations
Set type: phenotype
Association: gene-phenotype associations from phenotyping studies of knockout mice
Measurement: association by various assays depending on phenotype

change in the timing or the number of kidney cells undergoing programmed cell death (Mammalian Phenotype Ontology, MP_0011367)

Genes (43):
DAPK1 RET BCL2L11 BAG6 FAT4 C1QA GSTZ1 FAS NFAT5 ALMS1 CCNI GLIS2 BCL2 LGR4 FGFRL1 LIN7C MAFB RRM2B NOTCH2 SMAD3 HSPA1B PARP1 OSR1 POU3F3 PKD2
PKHD1 CRIM1 DNASE1 AGTR2 THBS1 TFAP2B LRRK2 POLB SOSTDC1 HELLS NOS3 ITGA1 WDR83 TRPV5 PAX2 DCN HMOX1 LAMA5

Link: http://www.informatics.jax.org/searches/Phat.cgi?id=MP:0011367
